Organism: Rattus norvegicus
Source: Rat Genome Database disease ontology annotations
Evidence codes: ISO sequence orthology

Genes annotated directly (1):
- Btk (Bruton tyrosine kinase): ISO from ClinVar

Disease: X-Linked Hypogammaglobulinemia
Identifier: DOID:9004143
Parent terms: is a X-linked monogenic disease; is a agammaglobulinemia
